Relations of Homo sapiens SNRPD1 in curated interaction databases, through Pathway Commons

SNRPD1 interacts with AAR2 (BioGRID) [PMID 28515276, 28561026]; ACE2 (BioGRID) [PMID 36057605]; ACTB (BioGRID) [PMID 35831314]; ADARB1 (BioGRID) [PMID 32433965]; AGR2 (BioGRID) [PMID 30575818]; APEX1 (BioGRID) [PMID 22939629]; API5 (BioGRID) [PMID 35831314]; AQR (IntAct) [PMID 28502770]; ARIH2 (BioGRID) [PMID 31253590]; ARMC7 (IntAct) [PMID 33509932]; ARRB1 (IntAct/BioGRID) [PMID 17620599]; ARRB2 (IntAct/BioGRID) [PMID 17620599]; ASB1 (BioGRID) [PMID 24337577]; ASB2 (BioGRID) [PMID 24337577]; ASXL2 (BioGRID) [PMID 36180891]; ASXL3 (BioGRID) [PMID 36180891]; ATF1 (BioGRID) [PMID 29884807, 35271311]; AURKA (BioGRID) [PMID 32989298]; BAG1 (BioGRID) [PMID 34428256]; BAP1 (BioGRID) [PMID 35446349]; BCAS2 (IntAct/BioGRID) [PMID 22939629, 28502770]; BCCIP (BioGRID) [PMID 35831314]; BIRC3 (BioGRID) [PMID 30948266]; BLK (IntAct/BioGRID) [PMID 25852190]; BUD13 (IntAct) [PMID 33509932].
SNRPD1 interacts with BUD31 (IntAct) [PMID 28502770]; BZW1 (BioGRID) [PMID 35831314]; C1QBP (BioGRID) [PMID 35831314]; C9orf72 (IntAct) [PMID 29950492]; CAND1 (BioGRID) [PMID 21145461]; CAPZB (BioGRID) [PMID 35271311]; CASC3 (IntAct) [PMID 28502770]; CCDC97 (BioGRID) [PMID 33961781]; CCNF (BioGRID) [PMID 36114006]; CCT4 (BioGRID) [PMID 35831314]; CD2BP2 (IntAct/BioGRID) [PMID 28514442, 28561026, 33961781, 35271311]; CD81 (BioGRID) [PMID 23463506]; CDC37 (BioGRID) [PMID 35831314]; CDC40 (IntAct) [PMID 28502770]; CDC5L (IntAct/BioGRID) [PMID 11101529, 20467437, 22939629, 28502770, 33509932, 35831314]; CEP135 (IntAct) [PMID 35709258]; CEP63 (IntAct) [PMID 35709258]; CFTR (IntAct) [PMID 31324722]; CHD3 (BioGRID) [PMID 28977666]; CHERP (BioGRID/HPRD) [PMID 12234937, 35831314]; CHMP4C (BioGRID) [PMID 31586073]; CIC (BioGRID) [PMID 29844126]; CIT (BioGRID) [PMID 31586073]; CKB (BioGRID) [PMID 35831314]; CLNS1A (IntAct/BioGRID) [PMID 11713266, 18984161, 21081503, 22365833, 25416956, 32296183 and 2 more].
SNRPD1 interacts with COPS5 (BioGRID) [PMID 21145461]; COPS6 (BioGRID) [PMID 21145461]; CPSF6 (BioGRID) [PMID 35271311]; CRBN (BioGRID) [PMID 26990986]; CRIPT (IntAct) [PMID 33509932]; CRNKL1 (IntAct) [PMID 28502770, 33509932]; CTBP1 (IntAct) [PMID 31041561]; CTNNB1 (BioGRID) [PMID 15492215]; CUL1 (BioGRID) [PMID 21145461]; CUL2 (BioGRID) [PMID 21145461]; CUL3 (BioGRID) [PMID 21145461]; CUL4A (BioGRID) [PMID 21145461]; CUL4B (BioGRID) [PMID 21145461]; CUL5 (BioGRID) [PMID 21145461]; CWC15 (IntAct/BioGRID) [PMID 28502770, 33509932, 35831314]; CWC22 (IntAct) [PMID 28502770, 33509932]; CWC27 (IntAct) [PMID 33509932]; CYLD (BioGRID) [PMID 27591049]; DCPS (BioGRID) [PMID 29478914]; DCUN1D1 (BioGRID) [PMID 21145461]; DDRGK1 (BioGRID) [PMID 32807901]; DDX20 (BioGRID/HPRD) [PMID 10601333]; DDX23 (IntAct/BioGRID) [PMID 26186194, 28514442, 34079125]; DDX39A (BioGRID) [PMID 35831314]; DDX39B (BioGRID) [PMID 35831314].
SNRPD1 interacts with DDX41 (IntAct) [PMID 25920683]; DDX46 (BioGRID) [PMID 35831314]; DDX5 (BioGRID) [PMID 22939629]; DHX15 (BioGRID/HPRD) [PMID 12234937, 15146077, 35831314]; DHX16 (IntAct) [PMID 33509932]; DHX8 (IntAct/BioGRID) [PMID 28502770, 34079125]; DHX9 (BioGRID) [PMID 26344197]; DNAJC8 (HPRD) [PMID 12234937]; DOK2 (IntAct/BioGRID) [PMID 31980649]; DOT1L (BioGRID) [PMID 35850772]; DPY30 (BioGRID) [PMID 26344197]; DYNC1H1 (BioGRID) [PMID 35831314]; E2F4 (BioGRID) [PMID 35253629]; EAPP (BioGRID) [PMID 28561026]; EED (BioGRID) [PMID 24457600]; EEF1A1 (BioGRID) [PMID 22939629]; EFTUD2 (IntAct/BioGRID) [PMID 22939629, 28502770, 28515276, 33509932, 35271311]; EGFR (BioGRID) [PMID 23956138]; EIF4A3 (IntAct/BioGRID) [PMID 23084401, 28502770]; EIF4B (BioGRID) [PMID 29228324]; EIF5 (BioGRID) [PMID 22863883]; ELK4 (IntAct/BioGRID) [PMID 31980649]; EMD (BioGRID) [PMID 34079125]; EP300 (BioGRID) [PMID 30110629]; ERCC6 (BioGRID) [PMID 31722399].
SNRPD1 interacts with ESR1 (IntAct/BioGRID) [PMID 21182205]; ESR2 (BioGRID) [PMID 29509190]; EWSR1 (BioGRID) [PMID 29884807]; EZH2 (BioGRID) [PMID 24457600]; FANCD2 (BioGRID) [PMID 31180492]; FBXW7 (BioGRID) [PMID 33658012]; FERMT2 (BioGRID) [PMID 22863883]; FGF11 (BioGRID) [PMID 28027390]; FN1 (BioGRID) [PMID 19738201]; FUS (IntAct/BioGRID) [PMID 23681068, 27460707, 29884807, 35271311]; G3BP1 (BioGRID) [PMID 35831314]; GABARAP (IntAct) [PMID 20562859]; GABARAPL1 (IntAct) [PMID 20562859]; GABARAPL2 (IntAct) [PMID 20562859]; GCG (BioGRID) [PMID 30713523]; GCN1 (BioGRID) [PMID 35831314]; GEMIN2 (IntAct/DIP/BioGRID/HPRD) [PMID 11135666, 11522829, 18984161, 21816274, 26828962, 28514442 and 1 more]; GEMIN4 (IntAct/HPRD) [PMID 10725331]; GEMIN5 (IntAct/BioGRID/HPRD) [PMID 11714716, 26496610, 35831314]; GEMIN6 (IntAct/DIP) [PMID 15939020]; GEMIN7 (IntAct/BioGRID) [PMID 26496610]; GPKOW (IntAct) [PMID 33509932]; H1-1 (BioGRID) [PMID 35831314]; H4C1 (BioGRID) [PMID 30804502]; H4C11 (BioGRID) [PMID 30804502].
SNRPD1 interacts with H4C12 (BioGRID) [PMID 30804502]; H4C13 (BioGRID) [PMID 30804502]; H4C14 (BioGRID) [PMID 30804502]; H4C15 (BioGRID) [PMID 30804502]; H4C16 (BioGRID) [PMID 30804502]; H4C2 (BioGRID) [PMID 30804502]; H4C3 (BioGRID) [PMID 30804502]; H4C4 (BioGRID) [PMID 30804502]; H4C5 (BioGRID) [PMID 30804502]; H4C6 (BioGRID) [PMID 30804502]; H4C8 (BioGRID) [PMID 30804502]; H4C9 (BioGRID) [PMID 30804502]; HBS1L (HPRD) [PMID 12234937]; HDGF (IntAct/BioGRID) [PMID 21907836, 35831314]; HDLBP (BioGRID) [PMID 36244648]; HEXIM1 (BioGRID) [PMID 29845934]; HEY1 (BioGRID) [PMID 27129302]; HMG20B (BioGRID) [PMID 35831314]; HNRNPA1 (IntAct/BioGRID) [PMID 22446626]; HNRNPA2B1 (BioGRID) [PMID 22939629]; HNRNPK (BioGRID) [PMID 22939629, 35831314]; HNRNPL (BioGRID) [PMID 35831314]; HNRNPM (BioGRID) [PMID 22939629]; HNRNPU (BioGRID) [PMID 22939629, 35831314]; HSP90AB1 (BioGRID) [PMID 22939629].
SNRPD1 interacts with HSPA5 (BioGRID) [PMID 22939629, 36042349]; HSPA8 (BioGRID) [PMID 35831314]; HSPD1 (BioGRID/HPRD) [PMID 12234937, 35831314]; ICAM1 (BioGRID) [PMID 23463506]; IFIT1 (IntAct/BioGRID) [PMID 21642987]; IFIT2 (IntAct/BioGRID) [PMID 21642987]; IFIT3 (BioGRID) [PMID 21642987]; IFITM3 (HPRD) [PMID 12234937]; IGSF8 (BioGRID) [PMID 23463506]; IL7R (BioGRID) [PMID 23151878]; ILF2 (BioGRID) [PMID 35831314]; ILF3 (BioGRID) [PMID 35831314]; IQGAP1 (BioGRID) [PMID 35831314]; ITFG1 (BioGRID) [PMID 25437307]; ITGA4 (BioGRID) [PMID 22623428]; JUN (IntAct) [PMID 25609649]; KAT6A (BioGRID) [PMID 36180891]; KDM6B (BioGRID) [PMID 30224337]; KIF14 (BioGRID) [PMID 31586073]; KIF20A (BioGRID) [PMID 31586073]; LARP7 (BioGRID) [PMID 29845934]; LGALS1 (BioGRID/HPRD) [PMID 11522829, 35831314]; LGALS3 (BioGRID/HPRD) [PMID 11522829, 35831314]; LIN28A (IntAct) [PMID 34816099]; LINC-PINT (IntAct) [PMID 30367041].
SNRPD1 interacts with LMNA (BioGRID) [PMID 25948554, 32344865]; LMNB1 (BioGRID) [PMID 35831314]; LOXL2 (BioGRID) [PMID 31409639]; LRRK2 (IntAct) [PMID 31046837]; LSM1 (BioGRID) [PMID 29395067]; LSM10 (HPRD) [PMID 12975319]; LSM11 (HPRD) [PMID 12975319]; LSM2 (BioGRID) [PMID 22939629, 29395067, 35831314]; LSM3 (IntAct/BioGRID) [PMID 22365833, 33961781]; LSM4 (BioGRID) [PMID 29395067]; LSM6 (IntAct/BioGRID) [PMID 28514442, 33961781]; LSM7 (BioGRID) [PMID 26344197, 33961781]; LSM8 (BIND/IntAct/BioGRID/HPRD) [PMID 15231747]; LUC7L (BioGRID) [PMID 26344197]; LUC7L2 (BioGRID) [PMID 26344197]; MAD2L2 (BioGRID) [PMID 30154076]; MAGOH (BioGRID) [PMID 23084401]; MAGOHB (IntAct) [PMID 28502770]; MAP1LC3A (IntAct) [PMID 20562859]; MAP1LC3B (IntAct) [PMID 20562859]; MAP4K3 (BioGRID) [PMID 32640226]; MAPT (IntAct) [PMID 35063084]; MCFD2 (BioGRID) [PMID 26344197]; MECOM (BioGRID) [PMID 30462309]; MED19 (IntAct) [PMID 15175163].
SNRPD1 interacts with MED29 (IntAct) [PMID 15175163]; MED9 (IntAct) [PMID 15175163]; MEN1 (BioGRID) [PMID 35850772]; MEPCE (BioGRID) [PMID 29845934]; METTL14 (IntAct/BioGRID) [PMID 29507755]; MYC (BioGRID) [PMID 29467282, 35013218]; MYCN (BioGRID) [PMID 35013218]; NCL (BioGRID) [PMID 27049334]; NDN (IntAct/BioGRID) [PMID 32529326]; NEDD8 (BioGRID) [PMID 21145461]; NEK4 (IntAct/BioGRID) [PMID 25798074]; NFX1 (BioGRID) [PMID 31059266]; NGB (BioGRID) [PMID 31405213]; NMI (BioGRID) [PMID 35831314]; NPM1 (BioGRID) [PMID 23402259]; NR2C2 (BioGRID) [PMID 30463901]; NRG1 (HPRD) [PMID 12234937]; NUDCD2 (BioGRID) [PMID 32665550]; NUP35 (BioGRID) [PMID 32344865]; NUPR1 (BioGRID) [PMID 32780723]; OBSL1 (BioGRID) [PMID 24711643]; P2RY6 (IntAct/BioGRID) [PMID 30833792]; PAK4 (IntAct) [PMID 29100370]; PAN2 (BioGRID) [PMID 23398456]; PDCD4 (BioGRID) [PMID 26344197, 35831314].
SNRPD1 interacts with PDCD7 (HPRD) [PMID 15146077]; PDHB (BioGRID) [PMID 22863883]; PHB1 (BioGRID) [PMID 27025967]; PHF5A (IntAct/BioGRID/HPRD) [PMID 12234937, 33509932, 35831314]; PHIP (BioGRID) [PMID 31911655]; PIH1D1 (BioGRID) [PMID 28515276]; PLRG1 (IntAct/BioGRID) [PMID 28502770, 33509932, 35831314]; POLR2A (BioGRID) [PMID 29884807]; PPIL1 (IntAct) [PMID 28502770]; PPIL2 (IntAct) [PMID 33509932]; PPP1CA (BioGRID) [PMID 35831314]; PRC1 (BioGRID) [PMID 31586073]; PRDM16 (BioGRID) [PMID 30462309]; PRKCZ (BioGRID) [PMID 29491746]; PRKDC (BioGRID) [PMID 35831314]; PRKRIP1 (IntAct/BioGRID) [PMID 28502770, 35831314]; PRMT1 (BioGRID) [PMID 35831314]; PRMT5 (IntAct/BioGRID/HPRD) [PMID 11713266, 18984161, 21081503, 35831314]; PRNP (IntAct/BioGRID) [PMID 29791485]; PRP4K (BioGRID) [PMID 23602568, 35271311]; PRPF19 (IntAct/BioGRID) [PMID 22939629, 26344197, 28502770, 35831314]; PRPF3 (IntAct/BioGRID) [PMID 28514442, 33961781]; PRPF31 (IntAct/BioGRID) [PMID 26344197, 27173435, 35831314]; PRPF6 (BioGRID) [PMID 22939629, 26344197]; PRPF8 (IntAct/BioGRID) [PMID 22939629, 28502770, 28515276, 33509932, 35271311, 35831314].
SNRPD1 interacts with PTEN (BioGRID) [PMID 18307411, 31685992]; PTGES3 (BioGRID) [PMID 22939629]; PTK2 (BioGRID) [PMID 34079125]; PTPN4 (IntAct/BioGRID) [PMID 27880917]; PUF60 (BioGRID) [PMID 35831314]; PYHIN1 (BioGRID) [PMID 28077445]; RAB27A (IntAct/BioGRID) [PMID 30833792]; RAD51 (BioGRID) [PMID 34768043]; RAF1 (BioGRID) [PMID 36244648]; RAN (IntAct) [PMID 29748336]; RARA (BioGRID) [PMID 23402259]; RBM14 (BioGRID) [PMID 35271311]; RBM17 (BioGRID/HPRD) [PMID 12234937, 35271311, 35831314]; RBM22 (IntAct) [PMID 28502770]; RBM39 (BioGRID) [PMID 16051665, 28302793, 35271311]; RBM42 (BioGRID) [PMID 35271311]; RBM45 (IntAct/BioGRID) [PMID 26979993]; RBM48 (IntAct) [PMID 33509932]; RBM8A (IntAct) [PMID 28502770]; RBMX (BioGRID) [PMID 35831314]; RBMX2 (IntAct) [PMID 33509932]; RC3H1 (BioGRID) [PMID 30209976]; RC3H2 (BioGRID) [PMID 30209976]; RCC2 (BioGRID) [PMID 26344197]; RECQL4 (BioGRID) [PMID 29229926].
SNRPD1 interacts with REST (BioGRID) [PMID 27976729]; RIGI (BioGRID) [PMID 32513696]; RIPK1 (IntAct/BioGRID) [PMID 31980649]; RNF113A (IntAct) [PMID 33509932]; RNF2 (BioGRID) [PMID 24457600]; RNU11 (BioGRID) [PMID 15146077]; RNU12 (BioGRID) [PMID 15146077]; RPS7 (BioGRID) [PMID 22939629]; RRP1B (IntAct) [PMID 20926688]; RUNX1 (BioGRID) [PMID 28533407]; RUVBL1 (BioGRID) [PMID 26344197]; SAP130 (BioGRID) [PMID 35831314]; SART1 (BioGRID) [PMID 22939629]; SCLY (BioGRID) [PMID 22863883]; SCNM1 (IntAct) [PMID 33509932]; SF3A1 (BioGRID/HPRD) [PMID 12234937, 22939629, 26344197, 35271311, 35831314]; SF3A2 (IntAct/BioGRID/HPRD) [PMID 12234937, 17332742, 35271311, 35831314]; SF3A3 (BioGRID) [PMID 26344197, 35271311, 35831314]; SF3B1 (IntAct/BioGRID/HPRD) [PMID 12234937, 15146077, 22939629, 26344197, 33509932, 35271311 and 1 more]; SF3B2 (IntAct/BioGRID) [PMID 22939629, 33509932, 35271311, 35831314]; SF3B3 (IntAct/BioGRID/HPRD) [PMID 12234937, 22939629, 26344197, 33509932, 35271311, 35831314]; SF3B4 (IntAct/BioGRID/HPRD) [PMID 12234937, 33509932, 35831314]; SF3B5 (IntAct/BioGRID/HPRD) [PMID 12234937, 22939629, 33509932, 35271311, 35831314]; SF3B6 (IntAct/BioGRID/HPRD) [PMID 12234937, 15146077, 22939629, 33509932, 35271311, 35831314]; SIRT2 (BioGRID) [PMID 35066290].
SNRPD1 interacts with SLU7 (IntAct) [PMID 28502770]; SMARCB1 (IntAct) [PMID 27229929]; SMN1 (IntAct/BioGRID/HPRD) [PMID 9323129, 10556282, 10851237, 10942426, 11135666, 11522829 and 7 more]; SMN2 (IntAct/BioGRID/HPRD) [PMID 9323129, 10556282, 10851237, 10942426, 11135666, 11522829 and 7 more]; SMNDC1 (BioGRID/HPRD) [PMID 12234937, 35831314]; SMURF1 (BioGRID) [PMID 23184937]; SNAI1 (BioGRID) [PMID 29331416]; SNIP1 (IntAct/BioGRID) [PMID 30404004, 33509932]; SNRNP200 (IntAct/BioGRID) [PMID 22939629, 26344197, 28502770, 33509932]; SNRNP25 (HPRD) [PMID 15146077]; SNRNP35 (HPRD) [PMID 15146077]; SNRNP40 (IntAct/BioGRID) [PMID 26186194, 28502770, 33509932, 37689310]; SNRNP70 (IntAct/DIP/BioGRID) [PMID 19325628, 22939629, 26344197, 26828962, 28514442, 29802200 and 2 more]; SNRPA (BioGRID) [PMID 35271311, 35831314]; SNRPA1 (IntAct/BioGRID/HPRD) [PMID 12234937, 22939629, 26186194, 26344197, 28502770, 28514442 and 2 more]; SNRPB (IntAct/DIP/BioGRID/HPRD) [PMID 11522829, 12234937, 12975319, 18984161, 19325628, 21516107 and 7 more]; SNRPB2 (IntAct/BioGRID/HPRD) [PMID 12234937, 28502770, 33961781, 35271311, 35831314]; SNRPC (IntAct/DIP/BioGRID) [PMID 19325628, 29884807, 33961781, 35271311]; SNRPD2 (BIND/IntAct/DIP/BioGRID/HPRD) [PMID 9417867, 10025403, 12234937, 15146077, 18984161, 19325628 and 10 more]; SNRPD3 (IntAct/DIP/BioGRID/HPRD) [PMID 12234937, 15146077, 18984161, 19325628, 21516107, 22939629 and 6 more]; SNRPE (IntAct/DIP/BioGRID/HPRD) [PMID 12234937, 15146077, 18984161, 19325628, 21516107, 21816274 and 8 more]; SNRPF (IntAct/DIP/BioGRID/HPRD) [PMID 15146077, 18984161, 19325628, 21516107, 21816274, 26344197 and 7 more]; SNRPG (IntAct/DIP/BioGRID/HPRD) [PMID 12234937, 15146077, 18984161, 19325628, 21516107, 21816274 and 5 more]; SNRPGP15 (IntAct) [PMID 28514442]; SNRPN (BIND/IntAct/BioGRID) [PMID 9417867, 28514442, 33961781].
SNRPD1 interacts with SNUPN (BioGRID) [PMID 26186194]; SNW1 (IntAct) [PMID 28502770, 33509932]; SOCS1 (BioGRID) [PMID 29991678]; SREK1 (BioGRID/HPRD) [PMID 14559993]; SRP14 (BioGRID) [PMID 22939629]; SRP9 (BioGRID) [PMID 35271311]; SRPK2 (IntAct/BioGRID) [PMID 23602568]; SRPK3 (IntAct/BioGRID) [PMID 23602568]; SRRM1 (IntAct/BioGRID) [PMID 33509932, 35831314]; SRRM2 (IntAct/BioGRID) [PMID 16159877, 28502770, 33509932]; SRSF1 (BioGRID/HPRD) [PMID 12234937, 35831314]; SRSF2 (BioGRID) [PMID 35831314]; SRSF7 (BioGRID/HPRD) [PMID 15146077, 35831314]; SSB (BioGRID) [PMID 35271311, 35831314]; SSRP1 (BioGRID) [PMID 35271311]; STAU1 (BioGRID) [PMID 36232890]; STRAP (BioGRID) [PMID 35831314]; SUPT16H (BioGRID) [PMID 22939629]; SUPT5H (IntAct/BioGRID) [PMID 24981860]; SUZ12 (BioGRID) [PMID 24457600]; SYF2 (IntAct) [PMID 28502770]; TAF15 (BioGRID) [PMID 29884807]; TIA1 (BioGRID) [PMID 26344197]; TIPARP (BioGRID) [PMID 35439318]; TMOD3 (BioGRID) [PMID 26344197].
SNRPD1 interacts with TOP1 (BioGRID) [PMID 22939629, 35271311]; TOP2A (BioGRID) [PMID 35831314]; TP53 (IntAct) [PMID 27229929]; TPR (BioGRID) [PMID 22939629]; TRAP1 (HPRD) [PMID 12234937]; TRIM28 (BioGRID) [PMID 22939629]; TRIM31 (BioGRID) [PMID 34650049]; TRIM67 (BioGRID) [PMID 36215168]; TSSC4 (BioGRID) [PMID 28561026]; U2AF1 (IntAct/BioGRID) [PMID 22365833]; U2AF2 (BioGRID) [PMID 22939629, 26641092, 35831314]; U2SURP (BioGRID/HPRD) [PMID 12234937, 35831314]; UBE2M (BioGRID) [PMID 28581483]; UBL5 (IntAct) [PMID 25092792]; UBR5 (BioGRID) [PMID 31365120]; UCHL3 (BioGRID) [PMID 22939629]; UFL1 (BioGRID) [PMID 32807901]; UNC93B1 (IntAct/BioGRID) [PMID 30833792]; USP7 (BioGRID) [PMID 26344197]; VCAM1 (IntAct/BioGRID) [PMID 19738201, 22623428]; VCP (BioGRID) [PMID 29540532]; VIRMA (BioGRID) [PMID 29507755]; VRK3 (BioGRID) [PMID 28927264]; WDR5 (BioGRID) [PMID 33022573]; WDR77 (BioGRID/HPRD) [PMID 11756452, 28977470, 35831314].
SNRPD1 interacts with WWOX (BioGRID) [PMID 24550385]; XAB2 (IntAct) [PMID 28502770]; YBX1 (BioGRID/HPRD) [PMID 15146077, 22939629, 35831314]; YWHAB (BioGRID) [PMID 35831314]; YWHAE (BioGRID) [PMID 26344197, 35831314]; YWHAQ (BioGRID) [PMID 26344197, 35831314]; ZC3H18 (IntAct/BioGRID) [PMID 29298432]; ZGPAT (BioGRID) [PMID 28878014]; ZRANB1 (BioGRID) [PMID 35944360]; ZRANB2 (BioGRID) [PMID 35831314]; ZRSR2 (HPRD) [PMID 15146077].
SNRPD1 is in a complex with ACIN1 (CORUM) [PMID 12226669]; ACTB (CORUM) [PMID 17620012]; ALYREF (CORUM) [PMID 11991638, 12226669]; API5 (CORUM) [PMID 17620012]; AQR (CORUM) [PMID 11991638, 12226669]; BANF1 (CORUM) [PMID 17620012]; BCAS2 (CORUM) [PMID 11101529, 12226669]; BCCIP (CORUM) [PMID 17620012]; BUD13 (IntAct/CORUM) [PMID 12226669, 14681455, 30765414, 31744343]; BUD31 (CORUM) [PMID 12226669]; BZW1 (CORUM) [PMID 11101529]; C1QBP (CORUM) [PMID 17620012]; CACTIN (CORUM) [PMID 11991638, 12226669]; CD2BP2 (CORUM) [PMID 12226669]; CDC37 (CORUM) [PMID 17620012]; CDC40 (CORUM) [PMID 11991638, 12226669]; CDC5L (CORUM) [PMID 11101529, 11991638, 12226669]; CDK12 (CORUM) [PMID 12226669]; CFAP20 (CORUM) [PMID 12226669]; CHERP (CORUM) [PMID 12234937]; CIRBP (CORUM) [PMID 12226669]; CKB (CORUM) [PMID 17620012]; CLNS1A (CORUM) [PMID 11713266]; CPSF6 (CORUM) [PMID 12226669]; CRNKL1 (CORUM) [PMID 11991638, 12226669].
SNRPD1 is in a complex with CTNNBL1 (CORUM) [PMID 12226669]; CWC15 (CORUM) [PMID 11101529, 11991638, 12226669]; CWC22 (CORUM) [PMID 11991638, 12226669]; CWC27 (CORUM) [PMID 11991638]; DDX17 (CORUM) [PMID 12226669]; DDX20 (CORUM) [PMID 10601333, 11748230, 17178713]; DDX23 (IntAct/CORUM) [PMID 11991638, 12226669, 14681455, 26912367, 30765414, 30975767]; DDX39A (CORUM) [PMID 17620012]; DDX39B (CORUM) [PMID 12226669]; DDX3X (CORUM) [PMID 12226669]; DDX41 (CORUM) [PMID 11991638, 12226669]; DDX46 (IntAct/CORUM) [PMID 12226669, 12234937, 14681455, 30765414, 31744343]; DDX5 (CORUM) [PMID 11991638, 12226669]; DHX15 (CORUM) [PMID 12226669, 12234937, 15146077]; DHX16 (CORUM) [PMID 12226669]; DHX35 (CORUM) [PMID 11991638]; DHX38 (CORUM) [PMID 11991638, 12226669]; DHX8 (CORUM) [PMID 11991638, 12226669]; DHX9 (CORUM) [PMID 12226669]; DNAJC8 (CORUM) [PMID 12226669, 12234937]; DYNC1H1 (CORUM) [PMID 11101529]; EFTUD2 (IntAct/CORUM) [PMID 11991638, 12226669, 14681455, 26912367, 30765414, 30975767]; EIF4A3 (CORUM) [PMID 11991638, 12226669]; EMD (CORUM) [PMID 17620012]; ESS2 (CORUM) [PMID 11991638, 12226669].
SNRPD1 is in a complex with FRG1 (CORUM) [PMID 11991638]; G3BP1 (CORUM) [PMID 17620012]; GCN1 (CORUM) [PMID 11101529]; GEMIN2 (CORUM) [PMID 9323129, 10601333, 11522829, 11748230, 17178713]; GEMIN4 (CORUM) [PMID 11522829, 11748230, 17178713]; GEMIN5 (CORUM) [PMID 11748230, 17178713]; GEMIN6 (CORUM) [PMID 11748230, 17178713]; GEMIN7 (CORUM) [PMID 11748230, 17178713]; GEMIN8 (CORUM) [PMID 17178713]; GPATCH1 (CORUM) [PMID 11991638]; H1-1 (CORUM) [PMID 17620012]; HDGF (CORUM) [PMID 17620012]; HMG20B (CORUM) [PMID 12234937]; HNRNPA1 (CORUM) [PMID 11991638]; HNRNPA2B1 (CORUM) [PMID 11991638]; HNRNPA3 (CORUM) [PMID 11991638]; HNRNPC (CORUM) [PMID 11991638]; HNRNPF (CORUM) [PMID 11991638]; HNRNPH1 (CORUM) [PMID 11991638]; HNRNPK (CORUM) [PMID 11991638, 17620012]; HNRNPL (CORUM) [PMID 17620012]; HNRNPM (CORUM) [PMID 11991638]; HNRNPR (CORUM) [PMID 11991638]; HNRNPU (CORUM) [PMID 11991638, 17620012]; HSPA8 (CORUM) [PMID 11101529].
SNRPD1 is in a complex with HSPD1 (CORUM) [PMID 12234937]; HTATSF1 (IntAct/CORUM) [PMID 12226669, 14681455, 30765414, 31744343]; IGF2BP3 (CORUM) [PMID 12226669]; IK (CORUM) [PMID 12226669]; ILF2 (CORUM) [PMID 11101529]; ILF3 (CORUM) [PMID 17620012]; IQGAP1 (CORUM) [PMID 17620012]; ISY1 (CORUM) [PMID 11991638, 12226669]; LEMD3 (CORUM) [PMID 17620012]; LGALS1 (CORUM) [PMID 11522829]; LGALS3 (CORUM) [PMID 11522829]; LMNB1 (CORUM) [PMID 17620012]; LSM2 (IntAct/CORUM) [PMID 11991638, 12226669, 14681455, 17620012, 26912367, 30765414 and 1 more]; LSM3 (IntAct/CORUM) [PMID 11991638, 12226669, 14681455, 26912367, 30765414, 30975767]; LSM4 (IntAct/CORUM) [PMID 12226669, 14681455, 26912367, 30765414, 30975767]; LSM5 (IntAct) [PMID 14681455, 26912367, 30765414, 30975767]; LSM6 (IntAct/CORUM) [PMID 12226669, 14681455, 26912367, 30765414, 30975767]; LSM7 (IntAct/CORUM) [PMID 12226669, 14681455, 26912367, 30765414, 30975767]; LSM8 (IntAct/CORUM) [PMID 14681455, 17620012, 26912367, 30765414, 30975767]; LUC7L3 (CORUM) [PMID 12226669]; MAGOH (CORUM) [PMID 11991638, 12226669]; MFAP1 (CORUM) [PMID 12226669]; MOV10 (CORUM) [PMID 12226669]; MTREX (CORUM) [PMID 11991638, 12226669]; NCBP1 (CORUM) [PMID 12226669].
SNRPD1 is in a complex with NCBP2 (CORUM) [PMID 12226669]; NMI (CORUM) [PMID 17620012]; NUDT21 (CORUM) [PMID 12226669]; PABPC1 (CORUM) [PMID 11991638, 12226669]; PAXBP1 (CORUM) [PMID 12226669]; PDCD4 (CORUM) [PMID 17620012]; PDCD7 (CORUM) [PMID 15146077]; PHF5A (IntAct/CORUM) [PMID 12234937, 14681455, 30765414, 31744343]; PLRG1 (CORUM) [PMID 11101529, 11991638, 12226669]; PNN (CORUM) [PMID 11991638]; PPIE (CORUM) [PMID 11991638, 12226669]; PPIH (CORUM) [PMID 12226669]; PPIL1 (CORUM) [PMID 11991638, 12226669]; PPIL2 (CORUM) [PMID 12226669]; PPIL3 (CORUM) [PMID 11991638, 12226669]; PPM1D (CORUM) [PMID 11101529]; PPM1G (CORUM) [PMID 12226669]; PPP1CA (CORUM) [PMID 11101529]; PPWD1 (CORUM) [PMID 11991638, 12226669]; PRKDC (CORUM) [PMID 11101529]; PRKRIP1 (CORUM) [PMID 15146077]; PRMT5 (CORUM) [PMID 11713266]; PRP4K (CORUM) [PMID 11991638, 12226669]; PRPF18 (CORUM) [PMID 12226669]; PRPF19 (CORUM) [PMID 11101529, 11991638, 12226669].
SNRPD1 is in a complex with PRPF3 (CORUM) [PMID 12226669]; PRPF31 (IntAct/CORUM) [PMID 12226669, 14681455, 26912367, 30765414, 30975767]; PRPF4 (IntAct/CORUM) [PMID 12226669, 14681455, 26912367, 30765414, 30975767]; PRPF40A (CORUM) [PMID 12226669]; PRPF6 (IntAct/CORUM) [PMID 11991638, 12226669, 14681455, 26912367, 30765414, 30975767]; PRPF8 (IntAct/CORUM) [PMID 11991638, 12226669, 14681455, 15146077, 26912367, 30765414 and 1 more]; PUF60 (CORUM) [PMID 12226669, 12234937]; RALY (CORUM) [PMID 11991638]; RBL2 (CORUM) [PMID 17620012]; RBM15 (CORUM) [PMID 12226669]; RBM17 (CORUM) [PMID 12226669, 12234937]; RBM22 (CORUM) [PMID 11991638, 12226669]; RBM25 (CORUM) [PMID 12226669]; RBM39 (CORUM) [PMID 12226669]; RBM42 (IntAct) [PMID 14681455, 26912367, 30765414, 30975767]; RBM8A (CORUM) [PMID 11991638, 12226669]; RBMX (CORUM) [PMID 11101529, 11991638]; RBMX2 (IntAct) [PMID 14681455, 30765414, 31744343]; RNPC3 (CORUM) [PMID 15146077]; RNPS1 (CORUM) [PMID 12226669]; SAP130 (CORUM) [PMID 17620012]; SART1 (IntAct/CORUM) [PMID 11991638, 12226669, 14681455, 26912367, 30765414, 30975767]; SCAF8 (CORUM) [PMID 11101529]; SF1 (CORUM) [PMID 12226669]; SF3A1 (IntAct/CORUM) [PMID 11991638, 12226669, 12234937, 14681455, 30765414, 31744343].
SNRPD1 is in a complex with SF3A2 (IntAct/CORUM) [PMID 11991638, 12226669, 12234937, 14681455, 30765414, 31744343]; SF3A3 (IntAct/CORUM) [PMID 11991638, 12226669, 12234937, 14681455, 30765414, 31744343]; SF3B1 (IntAct/CORUM) [PMID 11101529, 11991638, 12226669, 12234937, 14681455, 15146077 and 2 more]; SF3B2 (IntAct/CORUM) [PMID 11101529, 11991638, 12226669, 12234937, 14681455, 15146077 and 2 more]; SF3B3 (IntAct/CORUM) [PMID 11991638, 12226669, 12234937, 14681455, 15146077, 30765414 and 1 more]; SF3B4 (IntAct/CORUM) [PMID 11101529, 12226669, 12234937, 14681455, 15146077, 30765414 and 1 more]; SF3B5 (IntAct/CORUM) [PMID 12234937, 14681455, 15146077, 30765414, 31744343]; SF3B6 (IntAct/CORUM) [PMID 12226669, 12234937, 14681455, 15146077, 30765414, 31744343]; SFI1 (CORUM) [PMID 11101529]; SFPQ (CORUM) [PMID 11101529]; SLU7 (CORUM) [PMID 11991638, 12226669]; SMN1 (CORUM) [PMID 9323129, 10601333, 11522829, 17178713]; SMN2 (CORUM) [PMID 9323129, 10601333, 11522829, 17178713]; SMNDC1 (CORUM) [PMID 12226669, 12234937]; SMU1 (CORUM) [PMID 12226669]; SNIP1 (IntAct) [PMID 14681455, 30765414, 31744343]; SNRNP200 (IntAct/CORUM) [PMID 11991638, 12226669, 14681455, 26912367, 30765414, 30975767]; SNRNP25 (CORUM) [PMID 15146077]; SNRNP27 (IntAct/CORUM) [PMID 12226669, 14681455, 26912367, 30765414, 30975767]; SNRNP35 (CORUM) [PMID 15146077]; SNRNP40 (IntAct/CORUM) [PMID 11991638, 12226669, 14681455, 26912367, 30765414, 30975767]; SNRNP48 (CORUM) [PMID 15146077]; SNRNP70 (IntAct/CORUM) [PMID 12226669, 14681455, 21113136, 30765414, 33677607]; SNRPA (IntAct/CORUM) [PMID 11101529, 11748230, 12226669, 14681455, 21113136, 26912367 and 3 more]; SNRPA1 (IntAct/CORUM) [PMID 11101529, 11991638, 12226669, 12234937, 14681455, 30765414 and 1 more].
SNRPD1 is in a complex with SNRPB (IntAct/CORUM) [PMID 9323129, 10601333, 11713266, 11748230, 11991638, 12226669 and 11 more]; SNRPB2 (IntAct/CORUM) [PMID 11991638, 12226669, 12234937, 14681455, 30765414, 31744343]; SNRPC (IntAct/CORUM) [PMID 12226669, 14681455, 21113136, 30765414, 33677607]; SNRPD2 (IntAct/CORUM) [PMID 9323129, 10601333, 11101529, 11522829, 11713266, 11748230 and 13 more]; SNRPD3 (IntAct/CORUM) [PMID 9323129, 10601333, 11101529, 11522829, 11713266, 11748230 and 13 more]; SNRPE (IntAct/CORUM) [PMID 9323129, 10601333, 11713266, 11748230, 11991638, 12226669 and 11 more]; SNRPF (IntAct/CORUM) [PMID 10601333, 11713266, 11748230, 11991638, 12226669, 12234937 and 10 more]; SNRPG (IntAct/CORUM) [PMID 10601333, 11713266, 11748230, 11991638, 12226669, 12234937 and 10 more]; SNRPN (CORUM) [PMID 11748230]; SNU13 (IntAct/CORUM) [PMID 12226669, 14681455, 26912367, 30765414, 30975767]; SNW1 (CORUM) [PMID 11991638, 12226669]; SPEN (CORUM) [PMID 12226669]; SRRM1 (CORUM) [PMID 11101529, 11991638, 12226669]; SRRM2 (CORUM) [PMID 11991638, 12226669]; SRRT (CORUM) [PMID 12226669]; SRSF1 (CORUM) [PMID 11101529, 11991638, 12226669, 12234937]; SRSF11 (CORUM) [PMID 12226669]; SRSF2 (CORUM) [PMID 11101529, 12226669]; SRSF3 (CORUM) [PMID 12226669]; SRSF4 (CORUM) [PMID 12226669]; SRSF5 (CORUM) [PMID 12226669]; SRSF6 (CORUM) [PMID 12226669]; SRSF7 (CORUM) [PMID 12226669, 15146077]; SRSF9 (CORUM) [PMID 12226669]; SSB (CORUM) [PMID 17620012].
SNRPD1 is in a complex with STRAP (CORUM) [PMID 17178713]; SYF2 (CORUM) [PMID 11991638, 12226669]; SYNCRIP (CORUM) [PMID 11991638]; TCERG1 (CORUM) [PMID 12226669]; TCF4 (CORUM) [PMID 11101529]; TFIP11 (CORUM) [PMID 11991638, 12226669]; THOC1 (CORUM) [PMID 12226669]; THOC2 (CORUM) [PMID 12226669]; THOC3 (CORUM) [PMID 12226669]; THOC5 (CORUM) [PMID 12226669]; THOC6 (CORUM) [PMID 12226669]; THOC7 (CORUM) [PMID 12226669]; THRA (CORUM) [PMID 17620012]; TOE1 (CORUM) [PMID 15146077]; TOP2A (CORUM) [PMID 11101529]; TRA2B (CORUM) [PMID 12226669]; TRAP1 (CORUM) [PMID 12234937]; TRIR (CORUM) [PMID 12226669]; TXNL4A (IntAct/CORUM) [PMID 12226669, 14681455, 26912367, 30765414, 30975767]; U2AF1 (CORUM) [PMID 11991638, 12226669, 12234937]; U2AF2 (CORUM) [PMID 12226669, 12234937]; U2SURP (CORUM) [PMID 12226669, 12234937]; USP39 (IntAct/CORUM) [PMID 12226669, 14681455, 26912367, 30765414, 30975767]; VIRMA (CORUM) [PMID 12226669]; WBP11 (CORUM) [PMID 12226669].
SNRPD1 is in a complex with WDR83 (CORUM) [PMID 11991638]; WTAP (CORUM) [PMID 12226669]; XAB2 (CORUM) [PMID 11991638, 12226669]; YBX1 (CORUM) [PMID 15146077]; YWHAB (CORUM) [PMID 17620012]; YWHAE (CORUM) [PMID 17620012]; YWHAQ (CORUM) [PMID 17620012]; ZCCHC8 (CORUM) [PMID 11991638]; ZCRB1 (CORUM) [PMID 15146077]; ZMAT5 (CORUM) [PMID 15146077]; ZNF207 (CORUM) [PMID 12226669]; ZRANB2 (CORUM) [PMID 17620012]; ZRSR2 (CORUM) [PMID 15146077].